Organism: Homo sapiens
Source: Probes & Drugs

Targets (4):
- CSNK1D (casein kinase 1 delta): inhibitor; biochemical pActivity 6.15
- CSNK1E (casein kinase 1 epsilon): inhibitor; biochemical pActivity 5.76
- MAPKAPK2 (MAPK activated protein kinase 2): inhibitor; biochemical pActivity 6.3
- MAPK14 (mitogen-activated protein kinase 14): inhibitor; biochemical pActivity 6.07

Compound: SB-242721
